# severe congenital neutropenia 8

Organism: Saccharomyces cerevisiae S288C
Source: Alliance of Genome Resources disease annotations
Evidence codes: IEA electronic annotation; IMP mutant phenotype; ISS sequence or structural similarity

An autosomal dominant severe congenital neutropenia characterized by decreased neutrophils and onset of recurrent bacterial infections in early infancy that has material basis in heterozygous mutation in the SRP54 gene on chromosome 14q13.2.

Associated genes (1):
- SRP54 (RNA-binding signal recognition particle subunit SRP54): implicated via orthology, IEA based on SRP54 (Hsa) | implicated, IMP PMID:33053321; ISS based on SRP54 (Hsa) PMID:33053321

Identifier: DOID:0112135
Synonyms: autosomal dominant severe congenital neutropenia 8 with or without pancreatic dysfunction and/or neurological abnormalities; SCN8; SDSL; severe congenital neutropenia 8, autosomal dominant, with or without pancreatic dysfunction and/or neurologic abnormalities; severe congenital neutropenia, autosomal dominant 8; Shwachman-Diamond syndrome-like
Parent terms: is a autosomal dominant severe congenital neutropenia
